Organism: Caenorhabditis elegans
Source: Alliance of Genome Resources disease annotations
Evidence codes: IEA electronic annotation

Associated genes (1):
- cest-35.2 (Carboxylic ester hydrolase): implicated via orthology, IEA based on CEL (Hsa)

Further genes annotated to more specific terms (8):
- eif-6 (Eukaryotic translation initiation factor 6)
- F21D5.7 (Signal recognition particle 54 kDa protein)
- fzo-1 (Transmembrane GTPase fzo-1)
- K10C3.5 (Elongation factor-like 1;Tr-type G domain-containing protein)
- lpd-7 (Pescadillo homolog)
- rpl-3 (Large ribosomal subunit protein uL3)
- sbds-1 (Ribosome maturation protein SBDS)
- srp-2 (Serpin domain-containing protein)

Disease: lipomatosis
A disorder characterized by the accumulation of encapsulated or unencapsulated tumor-like fatty tissue resembling LIPOMA.
Identifier: DOID:3153
Synonyms: lipomatoses
Parent terms: is a lipid metabolism disorder; is a skin disease
Child terms with annotated genes: Shwachman-Diamond syndrome (7); multiple symmetric lipomatosis (1)
